Relations of Homo sapiens GSDME in curated interaction databases, through Pathway Commons

GSDME interacts with ACTG1 (BioGRID) [PMID 36411454]; APEX1 (BioGRID) [PMID 28986522]; B3GNT8 (BioGRID) [PMID 33961781]; BIRC6 (BioGRID) [PMID 26186194]; BTNL9 (BioGRID) [PMID 33961781]; C19orf38 (BioGRID) [PMID 33961781]; CD70 (BioGRID) [PMID 33961781]; CDC5L (IntAct/BioGRID) [PMID 20467437]; CDKN2A (IntAct) [PMID 34591642]; CEP63 (BioGRID) [PMID 33961781]; CFTR (IntAct) [PMID 35156780]; COMTD1 (BioGRID) [PMID 33961781]; EFNB1 (BioGRID) [PMID 33961781]; EGFR (BioGRID) [PMID 23956138]; EPHA1 (IntAct/BioGRID) [PMID 28514442, 33961781]; FAM174A (BioGRID) [PMID 33961781]; FASN (BioGRID) [PMID 36411454]; FLNA (BioGRID) [PMID 36411454]; GBF1 (BioGRID) [PMID 31519766]; GPAT4 (IntAct/BioGRID) [PMID 28514442, 33961781]; GPR45 (BioGRID) [PMID 33961781]; GYPA (BioGRID) [PMID 33961781]; HVCN1 (BioGRID) [PMID 33961781]; ITGB1BP1 (IntAct/BioGRID) [PMID 23414517]; KIF11 (BioGRID) [PMID 36411454].
GSDME interacts with KIF14 (BioGRID) [PMID 31586073]; KLC3 (BioGRID) [PMID 33961781]; MRS2 (IntAct/BioGRID) [PMID 28514442, 33961781]; MUL1 (IntAct/BioGRID) [PMID 28514442, 33961781]; MVP (BioGRID) [PMID 36411454]; MYH9 (BioGRID) [PMID 36411454]; NTRK1 (BioGRID) [PMID 25921289]; OCIAD1 (BioGRID) [PMID 33961781]; OTUD4 (BioGRID) [PMID 36411454]; PLEC (IntAct/BioGRID) [PMID 28514442, 33961781]; PRMT5 (BioGRID) [PMID 36411454]; PTN (IntAct/BioGRID/HPRD) [PMID 16169070]; RPS3 (IntAct/BioGRID) [PMID 28514442]; RUSF1 (IntAct/BioGRID) [PMID 28514442]; SCN2B (IntAct/BioGRID) [PMID 26186194, 28514442, 33961781]; SIGLECL1 (IntAct/BioGRID) [PMID 28514442, 33961781]; SLC27A2 (IntAct/BioGRID) [PMID 28514442, 33961781]; SNW1 (IntAct/BioGRID) [PMID 20467437]; SPTAN1 (BioGRID) [PMID 36411454]; SPTBN1 (BioGRID) [PMID 36411454]; SWSAP1 (IntAct) [PMID 31665741]; TACSTD2 (BioGRID) [PMID 33961781]; TIFA (IntAct/BioGRID) [PMID 32296183]; TPST2 (BioGRID) [PMID 33961781]; TRIM67 (BioGRID) [PMID 36215168].
GSDME interacts with UQCRH (BioGRID) [PMID 33961781]; USP48 (BioGRID) [PMID 36607699]; WEE2-AS1 (BioGRID) [PMID 36168628]; ZSCAN29 (IntAct/BioGRID) [PMID 28514442, 33961781].